Organism: Homo sapiens
Source: TransmiR v3, ChIP-seq

Level 1: binding at a predicted promoter (3):
- hsa-mir-8089
- hsa-mir-6132
- hsa-mir-12136

Level 2: binding at a promoter supported by high-throughput data (1):
- hsa-mir-6816

Transcription factor: HLTF (helicase like transcription factor)
